# PPP2R2D

Organism: Homo sapiens
Source: Harmonizome dataset Pathway Commons Protein-Protein Interactions
Set type: interacting protein
Association: protein-protein associations from low-throughput or high-throughput protein-protein interaction data
Measurement: association by data aggregation

protein phosphatase 2, regulatory subunit B, delta.  (NCBI Entrez Gene Database, 55844)

Genes (424):
PPME1, IGBP1, PLS3, CCT2, DDX24, PRDX3, CSNK2B, PRDX6, RRBP1, ANXA2, ANP32B, DFFA, RNF138, PPP4C, EPB41L3, PHGDH, ANKLE2, RAB10, GAPDH, DAGLB, CALM1, PCK2, RPLP0, GLDC, MRPS11,
DDX3X, GTF3C4, GNPAT, ALKBH2, DCPH1, PRKAA2, UBR5, JUN, EEF2, MARK2, C11orf58, CLIC1, GYS1, PKLR, HSPA1B, PRKAR2A, ALDOC, PIK3R4, ZCCHC8, ACAD9, MRPL15, TK1, PPFIA1, FKBP1A, ANKRD17,
RPS24, PLK1, FASN, TTLL12, NHERF1, CLNS1A, PFN1, TUBA1B, SLC3A2, SYNE1, GARS1, FIS1, CHEK1, ZNFX1, HADHB, PPP2CB, ACAA1, BZW1, PRKAB2, MDH2, DHX29, SKA3, DHX9, PPFIA2, TRIM25,
BECN1, CCT4, UBE2O, PLCB3, SART1, HOXC9, SPTLC1, MTHFD1, NPEPPS, SMAD3, CTTN, PPP2R3B, PFKP, SYNCRIP, RPS25, PRKAG1, TNPO2, HDAC5, DEPDC7, NRDC, DNAJC9, KIF5B, AP3D1, RNH1, PRXL2A,
LARP7, LRRC1, YBX3, SPTAN1, PFKL, PTPRA, NIF3L1, IPO9, MLH1, HUWE1, CEP43, SEC22B, ANP32A, CWC15, SNW1, ULK2, IQGAP2, PRDX2, XRCC6, SSBP3, CKAP4, ARF1, ACTC1, HSPD1, HADHA,
CNN3, UBA5, PKM, FLNA, ACTN4, EIF4A1, TIMM44, WDR6, TUBB4B, IDH1, RAB1A, LDHA, CDC37, XRCC5, RAF1, HSP90B1, CLPB, FLNB, OXSR1, RPL31, BAG2, ACTB, SIN3A, CSNK1D, TPI1,
MEPCE, PPP2R1B, SDE2, PYGB, ARPC4, TKT, PYCR3, SMAD2, COPG1, MOB4, SARS1, ZNF282, CREB1, ATG7, STRN4, ATAD3B, CFL1, EEF1A2, PPP2R5D, PRR14L, GSN, PPP2R5E, EIF3G, RPS14, MRPL44,
CAND1, YWHAH, DBN1, RPS7, ESYT1, VPS18, ATG13, P4HB, SLMAP, HBS1L, GOT1, ECPAS, UVRAG, PDIA4, PASK, AHCYL2, MRPS16, PPM1G, PPP2R2A, CDC73, MICU1, PPP5C, AHNAK, ASNS, CLTCL1,
PPFIA3, KRT8, RUBCN, SLC5A3, PDIA3, PARK7, FECH, HOXB9, TUBB3, ACSL4, TBC1D4, RAB7A, PSME3IP1, NPM1, TUBA1A, ACO2, ETFA, HSPB1, AKAP11, MRPL58, ALDOA, GFM1, SUPT5H, RPL18, OBSL1,
G6PD, VCP, EIF4G3, INPP4B, TUBB1, YWHAE, RAP2C, KRT10, BRCC3, NME2, NACA, RPS10, OTUB1, MRPL41, PPP2R2C, RB1CC1, MOGS, OPA1, KIF11, TMED10, GPN3, SGO1, MCM5, PSMC6, RUBCNL,
PABPC1, VCL, CNDP2, DSP, HECTD1, CCT6A, WDR1, TGFBRAP1, ATXN2L, TCP1, MYH10, RPS16, TUBA1C, HSPE1, YBX1, HSPH1, HNRNPK, NUP160, PSMD6, GYG1, NUMA1, CS, CCT7, PIN1, SF3B1,
NSDHL, MYH9, RUVBL1, ACTN1, HSP90AB1, NUP188, DYNC1H1, EDARADD, PGK1, CTTNBP2NL, PUS1, SHMT2, STRN, CSE1L, POLR2G, RACK1, TAGLN2, ENO1, JUP, FARSB, PPP2CA, ACLY, CSNK2A1, AARS1, TUBB2A,
TOP2B, PGM2, UBE2L3, STRIP1, YWHAZ, PRKAA1, RGPD4, ARHGAP1, PPP2R1A, KRT18, PPP2R5C, KYNU, MED14, MAPK3, STRN3, HNRNPA2B1, ABAT, PPP2R5A, PRDX1, IQGAP1, PSMC1, TMX1, KPNB1, PSMB2, ABCF1,
HDHD5, CCT3, KRT19, DAPK1, UGDH, CTTNBP2, TUBB, PRPF8, PRKAB1, NUP93, UBC, MRPL9, VPS45, NME1, PDCD2L, MRPS31, RTCB, EEF1A1, CLTC, PRKDC, CCT5, RAD54L2, IPO7, HEBP2, GPI,
CCT6B, SMURF1, RBM7, S100A9, CDK2, MRPS21, PPP2R5B, ATIC, MTA2, CUL3, TCOF1, SLX1B, HSPA5, PCBP1, PEX5, HSPA8, SCRIB, SSBP1, SNAI2, DMAP1, CTSD, WDR26, HSP90AA1, EZR, TRIM28,
HYOU1, KRT77, GLRX3, XPO5, CCT8, PSMA7, RPS11, YWHAB, CAD, FTO, PRPF31, MTREX, TPM1, GFM2, RANGAP1, SEC23A, SERTAD4, PSMD2, HSPA9, TUBA3C, ATP2A2, DTD1, DNM1L, VPS33A, PSMA5,
RPS2, AASDHPPT, APEX1, IDH2, SLX4, PIK3C3, RPS19, TCEAL1, DMWD, HCFC1, PARP1, GANAB, FERMT2, CDC42EP1, TRAP1, GPHN, ATP5F1B, GPATCH4, CDK5, EEF1G, PRKAG2, RAN, TXN, COPA

Link: http://www.ncbi.nlm.nih.gov/gene/55844
